AIFM1 (Homo sapiens): relations recorded in MSigDB transcription factor motif sets

AIFM1 has its expression controlled by EGR1; ESRRA; MAZ; NRF1; POU3F2; TEF.